GO term: first spliceosomal transesterification activity
Species: Schizosaccharomyces pombe
Database: Gene Ontology annotations
Description: Catalysis of the first transesterification reaction of spliceosomal mRNA splicing. The intron branch site adenosine is the nucleophile attacking the 5' splice site, resulting in cleavage at this position. In cis splicing, this is the step that forms a lariat structure of the intron RNA, while it is still joined to the 3' exon.
Identifier: GO:0000384
Parent terms: is a catalytic activity, acting on RNA
Aspect: molecular function
Evidence codes: IMP mutant phenotype

Genes annotated directly (1):
- prp16 (ATP-dependent RNA helicase Prp16): contributes to, IMP (part of mRNA cis splicing, via spliceosome) PMID:30810475
